potassium channel activity
Canis lupus familiaris, Gene Ontology annotations

Enables the energy-independent facilitated diffusion of a potassium ion through a transmembrane aqueous pore or channel.

Identifier: GO:0005267
Parent terms: is a monoatomic cation channel activity; is a potassium ion transmembrane transporter activity
Child terms with annotated genes: intracellular sodium-activated potassium channel activity (2); voltage-gated potassium channel activity (93); calcium-activated potassium channel activity (11); kainate selective glutamate receptor activity (3); potassium ion leak channel activity (14); mitochondrial ATP-gated potassium channel activity (1); mechanosensitive potassium channel activity (2)
Aspect: molecular function
Evidence codes: IBA biological aspect of ancestor; IEA electronic annotation; IMP mutant phenotype; ISA sequence alignment; ISS sequence or structural similarity

Genes annotated directly (8):
- ABCC9 (ATP binding cassette subfamily C member 9): contributes to, IBA
- AQP1 (aquaporin 1): enables, ISS; IEA
- CLNS1A (chloride nucleotide-sensitive channel 1A): enables, IMP PMID:15905169
- KCNMA1 (potassium calcium-activated channel subfamily M alpha 1): enables, IEA; ISA PMID:8973172
- KCNU1 (potassium calcium-activated channel subfamily U member 1): enables, IBA; IEA
- PKD2 (polycystin 2, transient receptor potential cation channel): enables, IBA; IEA
- TMEM38A (transmembrane protein 38A): enables, IEA; IBA
- TMEM38B (transmembrane protein 38B): enables, IEA; IBA

Genes annotated directly: enables, IEA (31):
- ABCC8 (ATP binding cassette subfamily C member 8)
- KCNJ1 (potassium inwardly rectifying channel subfamily J member 1)
- KCNJ13 (potassium inwardly rectifying channel subfamily J member 13)
- KCNJ15 (potassium inwardly rectifying channel subfamily J member 15)
- KCNK1 (potassium two pore domain channel subfamily K member 1)
- KCNK10 (potassium two pore domain channel subfamily K member 10)
- KCNK12 (potassium two pore domain channel subfamily K member 12)
- KCNK13 (potassium two pore domain channel subfamily K member 13)
- KCNK15 (potassium two pore domain channel subfamily K member 15)
- KCNK16 (potassium two pore domain channel subfamily K member 16)
- KCNK17 (potassium two pore domain channel subfamily K member 17)
- KCNK18 (potassium two pore domain channel subfamily K member 18)
- KCNK2 (potassium two pore domain channel subfamily K member 2)
- KCNK3 (potassium two pore domain channel subfamily K member 3)
- KCNK4 (potassium two pore domain channel subfamily K member 4)
- KCNK5 (potassium two pore domain channel subfamily K member 5)
- KCNK6 (potassium two pore domain channel subfamily K member 6)
- KCNK7 (potassium two pore domain channel subfamily K member 7)
- KCNK9 (potassium two pore domain channel subfamily K member 9)
- KCNMB2 (potassium calcium-activated channel subfamily M regulatory beta subunit 2)
- KCNQ2 (potassium voltage-gated channel subfamily Q member 2)
- KCNQ3 (potassium voltage-gated channel subfamily Q member 3)
- KCNQ4 (potassium voltage-gated channel subfamily Q member 4)
- KCNQ5 (potassium voltage-gated channel subfamily Q member 5)
- KCNT1 (potassium sodium-activated channel subfamily T member 1)
- KCNT2 (potassium sodium-activated channel subfamily T member 2)
- LRRC52 (leucine rich repeat containing 52)
- MCOLN1 (mucolipin TRP cation channel 1)
- MCOLN3 (mucolipin TRP cation channel 3)
- TMEM175 (transmembrane protein 175)
- TRPM5 (transient receptor potential cation channel subfamily M member 5)

Further genes annotated to more specific terms (78):
- A0A8I3N421
- A0A8I3NFJ8
- A0A8I3P4I4
- A0A8I3PYI8
- CCDC51 (coiled-coil domain containing 51)
- CNGA4 (cyclic nucleotide gated channel subunit alpha 4)
- GRIK2 (glutamate ionotropic receptor kainate type subunit 2)
- GRIK3 (glutamate ionotropic receptor kainate type subunit 3)
- GRIK5 (glutamate ionotropic receptor kainate type subunit 5)
- HCN1 (hyperpolarization activated cyclic nucleotide gated potassium channel 1)
- HCN2 (hyperpolarization activated cyclic nucleotide gated potassium and sodium channel 2)
- HCN3 (hyperpolarization activated cyclic nucleotide gated potassium channel 3)
- HCN4 (hyperpolarization activated cyclic nucleotide gated potassium channel 4)
- KCNA1 (potassium voltage-gated channel subfamily A member 1)
- KCNA10 (potassium voltage-gated channel subfamily A member 10)
- KCNA2 (potassium voltage-gated channel subfamily A member 2)
- KCNA3 (potassium voltage-gated channel subfamily A member 3)
- KCNA4 (potassium voltage-gated channel subfamily A member 4)
- KCNA5 (potassium voltage-gated channel subfamily A member 5)
- KCNA6 (potassium voltage-gated channel subfamily A member 6)
- KCNA7 (potassium voltage-gated channel subfamily A member 7)
- KCNAB1 (potassium voltage-gated channel subfamily A regulatory beta subunit 1)
- KCNAB2 (potassium voltage-gated channel subfamily A regulatory beta subunit 2)
- KCNAB3 (potassium voltage-gated channel subfamily A regulatory beta subunit 3)
- KCNB1 (potassium voltage-gated channel subfamily B member 1)
- KCNB2 (potassium voltage-gated channel subfamily B member 2)
- KCNC1 (potassium voltage-gated channel subfamily C member 1)
- KCNC2 (potassium voltage-gated channel subfamily C member 2)
- KCNC3 (potassium voltage-gated channel subfamily C member 3)
- KCNC4 (potassium voltage-gated channel subfamily C member 4)
- KCND1 (potassium voltage-gated channel subfamily D member 1)
- KCND2 (potassium voltage-gated channel subfamily D member 2)
- KCND3 (potassium voltage-gated channel subfamily D member 3)
- KCNE2 (potassium voltage-gated channel subfamily E regulatory subunit 2)
- KCNE3 (potassium voltage-gated channel subfamily E regulatory subunit 3)
- KCNE5 (potassium voltage-gated channel subfamily E regulatory subunit 5)
- KCNF1 (potassium voltage-gated channel modifier subfamily F member 1)
- KCNG1 (potassium voltage-gated channel modifier subfamily G member 1)
- KCNG3 (potassium voltage-gated channel modifier subfamily G member 3)
- KCNG4 (potassium voltage-gated channel modifier subfamily G member 4)
- KCNH1 (potassium voltage-gated channel subfamily H member 1)
- KCNH2 (potassium voltage-gated channel subfamily H member 2)
- KCNH3 (potassium voltage-gated channel subfamily H member 3)
- KCNH4 (potassium voltage-gated channel subfamily H member 4)
- KCNH5 (potassium voltage-gated channel subfamily H member 5)
- KCNH6 (potassium voltage-gated channel subfamily H member 6)
- KCNH7 (potassium voltage-gated channel subfamily H member 7)
- KCNH8 (potassium voltage-gated channel subfamily H member 8)
- KCNIP2 (potassium voltage-gated channel interacting protein 2)
- KCNJ10 (potassium inwardly rectifying channel subfamily J member 10)
- KCNJ11 (potassium inwardly rectifying channel subfamily J member 11)
- KCNJ12 (potassium inwardly rectifying channel subfamily J member 12)
- KCNJ14 (potassium inwardly rectifying channel subfamily J member 14)
- KCNJ16 (potassium inwardly rectifying channel subfamily J member 16)
- KCNJ2 (potassium inwardly rectifying channel subfamily J member 2)
- KCNJ3 (potassium inwardly rectifying channel subfamily J member 3)
- KCNJ6 (potassium inwardly rectifying channel subfamily J member 6)
- KCNJ8 (potassium inwardly rectifying channel subfamily J member 8)
- KCNJ9 (potassium inwardly rectifying channel subfamily J member 9)
- KCNMB1 (potassium calcium-activated channel subfamily M regulatory beta subunit 1)
- KCNMB3 (potassium calcium-activated channel subfamily M regulatory beta subunit 3)
- KCNMB4 (potassium calcium-activated channel subfamily M regulatory beta subunit 4)
- KCNN1 (potassium calcium-activated channel subfamily N member 1)
- KCNN2 (potassium calcium-activated channel subfamily N member 2)
- KCNN3 (potassium calcium-activated channel subfamily N member 3)
- KCNN4 (potassium calcium-activated channel subfamily N member 4)
- KCNQ1 (potassium voltage-gated channel subfamily Q member 1)
- KCNS1 (potassium voltage-gated channel modifier subfamily S member 1)
- KCNS2 (potassium voltage-gated channel modifier subfamily S member 2)
- KCNS3 (potassium voltage-gated channel modifier subfamily S member 3)
- KCNV1 (potassium voltage-gated channel modifier subfamily V member 1)
- KCNV2 (potassium voltage-gated channel modifier subfamily V member 2)
- LRRC26 (leucine rich repeat containing 26)
- LRRC55 (leucine rich repeat containing 55)
- NRROS (negative regulator of reactive oxygen species)
- PKD2L1 (polycystin 2 like 1, transient receptor potential cation channel)
- SCN2B (sodium voltage-gated channel beta subunit 2)
- SNAP25 (synaptosome associated protein 25)
